positive regulation of granzyme A production
Mus musculus, Gene Ontology annotations

Any process that activates or increases the frequency, rate or extent of granzyme A production.

Identifier: GO:2000513
Parent terms: is a positive regulation of production of molecular mediator of immune response; is a regulation of granzyme A production
Regulates: positively regulates granzyme A production
Aspect: biological process
Evidence codes: ISS sequence or structural similarity

Genes annotated directly (1):
- Xcl1 (chemokine (C motif) ligand 1): involved in, ISS
